# MALT lymphoma ORPHA:52417

Organism: Homo sapiens
Source: Enrichr library Orphanet Augmented 2021
Set type: genes associated with a disease
Resource: http://www.orphadata.org/

Genes (104):
TRAT1, GPR65, TRIM38, BCL2A1, ITSN2, DAPP1, CLEC2B, LY9, CCR4, SLAMF1, CYTIP, NFKB1, ISG20, CD226, B2M, CARD16, SP140L, ZC3H12D, GBP2, CD3G, PSMB9, STK17A, LAX1, STK4, CD69,
PTPN22, CASP4, NFKBIZ, PYHIN1, ITK, IKZF3, TMEM154, DTX3L, ELF1, FOXP1, GBP3, CDC42SE2, GBP5, TANK, PTGER4, CLEC2D, RNF149, CTSS, ZBP1, GPR18, CCL5, GIMAP2, IL2RA, GPR183, BCL10,
DDX60L, STK17B, PATL2, ERAP2, ANKRD44, BIRC3, CCR7, IRF1, TNFSF8, TLR1, SLFN12L, TRAF3IP3, TXK, CD28, TNFAIP3, IL2RG, APOBEC3G, SP100, SLAMF6, CYLD, GLIPR1, P2RY10, ICOS, RIGI, SLAMF7,
IGH, MALT1, BNIP2, NABP1, PHF11, IL7R, SAMD9L, NFKBIA, SP140, GBP1, CD48, SAMD9, TNFAIP8, TUT7, CASP1, GVINP1, CASP8, BTLA, ZNF267, NLRC5, CD96, IRF2, EVI2B, SP110, IRAK4,
APOL6, PRDM1, LY75, MIER1
